STK16 (serine/threonine kinase 16)
Homo sapiens, KEA3, ARCHS4.coexp library

Content: genes co-expressed with the kinase across public RNA-seq samples

Co-expressed genes (300):
ABHD17A, AKT1, AKT1S1, AMMECR1L, ANAPC2, ANXA11, ANXA6, AP1S1, AP2S1, APH1A, APRT, ARAP1, ARAP3, ARF3, ARFGAP1, ARHGDIA, ARHGEF18, ASB1, ATF4, ATG10, ATP6V0C, ATXN7L3, BAG6, BAK1, BAX,
BBC3, BLTP2, BTBD2, BTBD6, CANT1, CAPN1, CAPNS1, CARM1, CBX4, CCDC71, CD151, CD2BP2, CENPB, CFL1, CHMP1A, CHMP4B, CHPF2, CHTF8, CLDN15, CLUH, CMTR1, CORO1B, COTL1, CSK, CSNK1D,
CSNK1G2, CTDNEP1, CTDSP1, DAPK3, DAZAP1, DBNL, DCAF15, DDX54, DLST, DNAJC5, DNM2, DUS1L, DYNLL2, EEF1D, EEF2, EFHD2, EHBP1L1, EHD1, EIF3B, EIF3G, ELK1, EMD, ERF, ERGIC1, ERH,
ESRRA, FBRS, GANAB, GATAD2A, GFER, GIPC1, GLYR1, GMIP, GNAI2, GNB1, GNB2, GPAT3, GRIN3B, GRINA, GRK2, GRK6, GSK3A, GTF2H4, HDGF, HDLBP, HINT1, HIRA, HLA-A, HMGB1P20, HMGB1P3,
HNRNPL, HNRNPUL1, HNRNPUL2, HPCAL1, HS1BP3, IMPDH1, INAFM1, INCENP, INO80B-WBP1, INO80E, INPPL1, IRAK1, ISOC2, ISY1-RAB43, JMJD8, KDM5C, KHDRBS1, KHNYN, KHSRP, KIAA2013, KLC1, KLF13, KLF16, LAMP1, LASP1,
LEMD2, LMF2, LRP10, LRRC59, LSM14B, MAP2K2, MAP3K11, MAP7D3, MAPKAPK2, MARK2, MAZ, MED25, MEPCE, METRN, MGAT1, MGAT4B, MID1IP1, MIDN, MKNK2, MLLT1, MOGS, MRGBP, MTA2, MVP, MXD4,
NACC1, NADK, NELFB, NMT1, NOP53, NOP9, NPM3, NR1H2, NUCB1, OAZ1, OGFOD3, OGFR, OSGIN1, PACS1, PACSIN2, PBX2, PCNX3, PDAP1, PES1, PEX13, PFDN6, PGAP6, PHRF1, PITPNM1, PKN1,
PNPLA6, PPDPF, PPP1R12C, PPP1R18, PPP1R9B, PPP6R1, PRKACA, PRKCSH, PSMC1, PTPA, RAB1B, RAB35, RAB5C, RABL6, RAD23B, RARA, RBM15B, REPIN1, RNF167, RNF187, RPL10, RPL10A, RPL12, RPL12P26, RPL13A,
RPL26, RPL28, RPL32, RPL36, RPL7A, RPL8, RPLP2, RPS10, RPS11, RPS15A, RPS2, RPS6KA1, RPS6KA4, RPS9, RTN4, RXRA, RXRB, SART1, SBF1, SBNO2, SCAF1, SCYL1, SDF4, SEPTIN9, SESN2,
SF3A2, SF3B2, SH3BP1, SH3BP5L, SLC16A3, SLC2A4RG, SLC38A10, SLC39A7, SMARCD2, SMG5, SPOP, STAT6, STK11, STK40, STRN4, STX5, SUPT4H1, SZRD1, TAF10, TAGLN2, TAOK2, TEPSIN, TFE3, TGFB1, THAP10,
THOP1, TKT, TLE5, TMED9, TMEM259, TNPO1, TOMM7, TRAF4, TRAF7, TRIM25, TSPAN17, TSPAN4, U2AF2, UBA52, UBALD2, UBE2E1, UBE2I, UBE2M, UBE2Q1, UBE2Z, UBTF, UPF1, USF2, USP19, USP5,
VASP, WDR1, WDR81, WDR82, WDTC1, XAB2, XPO6, YIPF2, YKT6, ZBTB12, ZBTB22, ZBTB7B, ZDHHC18, ZDHHC5, ZDHHC7, ZFAND3, ZMAT2, ZMIZ2, ZNF316, ZNF598, ZNF646, ZNF768, ZNF777, ZNF787, ZNF865
